Organism: Homo sapiens
Source: Harmonizome dataset TargetScan Predicted Nonconserved microRNA Targets
Set type: microRNA
Association: target gene-microRNA associations predicted using nonconserved miRNA seed sequences
Measurement: association by computational motif search

Genes (354):
TLX2 SERPINB2 RNF128 ZNF417 OXNAD1 SPART ST8SIA4 EDA ACTR3B SET CEP41 ARAP2 ZSCAN23 AVIL HNRNPUL2 ANGPTL5 ALKBH3 PKHD1L1 PNN ABCG5 TTBK2 KRTAP1-5 MYOM2 ENTREP1 HGC6.3
UACA IL1RAP TFB1M AMFR EXOSC8 RNF111 NPHS1 FRMPD2 C1QTNF1 PCDH15 COCH AFG2A ADAMTS3 CCSER1 NALCN SLC39A12 PAPPA2 PCNP AOX1 TMEM163 CCT6A TMEM71 ATG12 SETD3 AKR7L
MED1 ZNF195 IPCEF1 ZNF518B SAYSD1 NF1 UTS2 EGLN1 VSIG10 FAM217B PPP1R3A ZFAND4 MAN2B2 SLITRK2 POU3F2 TOMM20 PPCS ABRA RELCH FPGT SEPSECS SIM1 SKA2 GOLPH3L TMEM47
CCP110 INSL5 NPY2R ATRNL1 MARCHF6 PIK3AP1 ARHGEF33 PPP2R5A PXT1 RIMOC1 IL24 PTCHD4 ATP5MC3 CCDC73 ZNF215 UBXN2B MEOX2 KLHDC1 IFI44L PLSCR2 FBXL7 C8orf33 DCLK1 ZNF300 LAIR1
RBM25 PKHD1 LNPK GRIP1 PTAR1 CHURC1 ANO1 EXD1 KCNA3 FBXO48 CST11 HEMK2 SP100 NUAK2 GJB7 RUNDC3B ZNF519 SPRY2 GUCY2C SV2B SDR39U1 SUSD1 USP13 CXCL9 PARD3
PARVA CSAD GABRA5 CSDE1 HS3ST4 ERLIN2 PNPT1 KLHDC7A VPS13C RNF182 MAT2B HMGB3 MSH2 OR51E1 CHRNG GDF9 RYR3 CLK4 DR1 FIBIN DUS4L ZSWIM4 KCNAB1 MYH15 PRKAA2
SUSD5 TIMMDC1 SLC11A2 SPIDR C11orf58 FGF7 FAM199X MIR646HG TBL2 METAP2 HNRNPK LDHA GNA12 ST8SIA3 HINT1 ZFP14 FRZB SGPL1 LOC100506688 MAP1B GIPR TMEM68 TRAPPC13 BAG1 CNOT10
GOLM2 ZNF701 ELOVL6 HNRNPC TMEM132B CAP2 C21orf91 APOBEC4 PGR ABCG8 AMER3 DENND1B BORCS7 CDNF ZNF648 SLC25A21 ST7L LHCGR COL19A1 TPD52L2 DPH3 UBE2Q2 PIP4P1 LRRN2 NCOA4
USP51 ATRN RRS1 ARSG TREM1 PARP9 MIER1 ZMYM5 SEPHS1 VIP CYTIP FLRT3 REEP3 RPA1 LONP2 ZNF654 ATP5IF1 PTCH2 ARFGEF3 MORC3 RTP2 RNF6 CNOT6 PLA2G12A FANCA
SLC22A2 TMEM233 EMCN IL5RA TMEM212 HSFY1 HSFY2 RABEP1 WRN CFAP74 ZNF169 CFAP298 BBS7 CEP44 CPPED1 CPOX SNRPE CFAP300 GIMAP1 ZFYVE26 RMP64 SLC15A2 ABHD15 DCUN1D4 RBM39
ARRDC4 SAMD9 SRD5A3 TGDS DCAF1 SRSF11 GBP7 NIN IFNG TSPAN2 CNPY1 CLDN22 QSOX2 NRK SLC6A15 SPATA6 PALM2AKAP2 GPR82 MMD LRCH1 C1orf174 STC2 DCAF4L2 TRIB1 TRIQK
PDLIM5 SFXN5 KLKB1 MTURN MCM9 MED17 EP400 ZNF670 PAX4 CASP9 SYNJ2BP PLA2G4E DROSHA LARS1 PDAP1 PGBD2 TRIM43B SMR3B C5orf15 TBC1D30 BRAP IFT81 MIPOL1 PKN2 PTGER3
KATNB1 MCOLN3 CSNK1E UBD GABRG2 HTR5A C3AR1 CHRNA9 CHM ST6GALNAC1 PANK3 ZDHHC20 MNDA VAMP1 CDK7 MMP21 TAF1L ESYT2 HLCS IL22RA2 FOXD3 OGA GCSAML SRPRB UBE2D4
DMXL2 PAGR1 ID4 KCNJ5 HADHB CCNT2 CRYBG1 CD226 MALT1 MDM2 SORBS2 IDH1 GTPBP10 SCCPDH DCAF17 KCNJ15 ZBTB1 STEAP2 CDH11 VAX1 LRRC55 SRSF8 MAP3K7 MRPL22 ADAMTS9
TNIP3 STARD13 GTPBP4 MOB3C

Set: hsa-miR-4774-3p
Link: http://www.targetscan.org/cgi-bin/targetscan/vert_70/targetscan.cgi?mirg=hsa-miR-4774-3p
